Phenotype: Decreased activity of mitochondrial complex IV
Species: Homo sapiens
Database: Human Phenotype Ontology gene annotations
Description: A reduction in the activity of the mitochondrial respiratory chain complex IV, which is part of the electron transport chain in mitochondria.
Identifier: HP:0008347
Parent terms: is a Decreased activity of mitochondrial respiratory chain

Genes with this phenotype in their diseases (78):
- AARS2 (alanyl-tRNA synthetase 2, mitochondrial): combined oxidative phosphorylation defect type 8 (OMIM:614096, 2/2)
- AGK (acylglycerol kinase): Sengers syndrome (OMIM:212350, 2/2)
- AHDC1 (AT-hook DNA binding motif containing 1): AHDC1-related intellectual disability - obstructive sleep apnea - mild dysmorphism syndrome (OMIM:615829, 1/1)
- AIFM1 (apoptosis inducing factor mitochondria associated 1): severe X-linked mitochondrial encephalomyopathy (OMIM:300816, 1/2)
- ATP5F1A (ATP synthase F1 subunit alpha): combined oxidative phosphorylation deficiency 22 (OMIM:616045, 2/2)
- C1QBP (complement C1q binding protein): combined oxidative phosphorylation deficiency 33 (OMIM:617713, 4/4)
- CARS2 (cysteinyl-tRNA synthetase 2, mitochondrial): Combined oxidative phosphorylation defect type 27 (ORPHA:477774, frequent); combined oxidative phosphorylation defect type 27 (OMIM:616672, 1/1)
- CHCHD10 (coiled-coil-helix-coiled-coil-helix domain containing 10): autosomal dominant mitochondrial myopathy with exercise intolerance (OMIM:616209, 2/2)
- COA3 (cytochrome c oxidase assembly factor 3): mitochondrial complex IV deficiency, nuclear type 14 (OMIM:619058, 1/1)
- COA5 (cytochrome c oxidase assembly factor 5): cardioencephalomyopathy, fatal infantile, due to cytochrome c oxidase deficiency 3 (OMIM:616500, 1/1)
- COA6 (cytochrome c oxidase assembly factor 6): cardioencephalomyopathy, fatal infantile, due to cytochrome c oxidase deficiency 4 (OMIM:616501, 1/1)
- COA8 (cytochrome c oxidase assembly factor 8): mitochondrial complex IV deficiency, nuclear type 17 (OMIM:619061, 6/6)
- COX16 (cytochrome c oxidase assembly factor COX16): mitochondrial complex IV deficiency, nuclear type 22 (OMIM:619355, 2/2)
- COX18 (cytochrome c oxidase assembly factor COX18): mitochondrial complex IV deficiency nuclear type 25 (OMIM:621487, 1/1)
- COX20 (cytochrome c oxidase assembly factor COX20): mitochondrial complex IV deficiency, nuclear type 11 (OMIM:619054, 11/11)
- COX4I1 (cytochrome c oxidase subunit 4I1): mitochondrial complex IV deficiency, nuclear type 16 (OMIM:619060, 1/1)
- COX5A (cytochrome c oxidase subunit 5A): mitochondrial complex IV deficiency, nuclear type 20 (OMIM:619064)
- COX6A2 (cytochrome c oxidase subunit 6A2): mitochondrial complex IV deficiency, nuclear type 18 (OMIM:619062, 1/1)
- COXFA4 (cytochrome c oxidase associated subunit FA4): mitochondrial complex IV deficiency, nuclear type 21 (OMIM:619065)
- CRLS1 (cardiolipin synthase 1): combined oxidative phosphorylation deficiency 57 (OMIM:620167, 1/1)
- DGUOK (deoxyguanosine kinase): mitochondrial DNA depletion syndrome 3 (hepatocerebral type) (OMIM:251880)
- DNM1L (dynamin 1L): encephalopathy, lethal, due to defective mitochondrial peroxisomal fission 1 (OMIM:614388, 1/1)
- EARS2 (glutamyl-tRNA synthetase 2, mitochondrial): leukoencephalopathy-thalamus and brainstem anomalies-high lactate syndrome (OMIM:614924, 1/1)
- FBXL4 (F-box and leucine rich repeat protein 4): mitochondrial DNA depletion syndrome 13 (OMIM:615471, 18/36)
- FDXR (ferredoxin reductase): multiple mitochondrial dysfunctions syndrome 9B (OMIM:620887, 1/3)
- FLAD1 (flavin adenine dinucleotide synthetase 1): myopathy with abnormal lipid metabolism (OMIM:255100, 1/1)
- FLVCR1 (FLVCR choline and heme transporter 1): neurodevelopmental disorder with microcephaly, absent speech, and hypotonia (OMIM:621060, 1/1)
- GATC (glutamyl-tRNA amidotransferase subunit C): combined oxidative phosphorylation deficiency 42 (OMIM:618839)
- GFM1 (G elongation factor mitochondrial 1): hepatoencephalopathy due to combined oxidative phosphorylation defect type 1 (OMIM:609060, 1/1)
- GFM2 (GTP dependent ribosome recycling factor mitochondrial GFM2): combined oxidative phosphorylation deficiency 39 (OMIM:618397, 2/2)
- GTPBP3 (GTP binding protein 3, mitochondrial): combined oxidative phosphorylation defect type 23 (OMIM:616198, 8/10); Combined oxidative phosphorylation defect type 23 (ORPHA:444013, occasional)
- GUK1 (guanylate kinase 1): mitochondrial DNA depletion syndrome-21 (OMIM:621071, 1/1)
- IARS2 (isoleucyl-tRNA synthetase 2, mitochondrial): Leigh syndrome (ORPHA:506, occasional)
- IBA57 (iron-sulfur cluster assembly factor IBA57): Multiple mitochondrial dysfunctions syndrome type 3 (ORPHA:363424, occasional)
- ISCA2 (iron-sulfur cluster assembly 2): Multiple mitochondrial dysfunctions syndrome type 4 (ORPHA:457406, occasional)
- ISCU (iron-sulfur cluster assembly enzyme): hereditary myopathy with lactic acidosis due to ISCU deficiency (OMIM:255125, 1/1)
- LRPPRC (leucine rich pentatricopeptide repeat containing): congenital lactic acidosis, Saguenay-Lac-Saint-Jean type (OMIM:220111, 10/10); Congenital lactic acidosis, Saguenay-Lac-Saint-Jean type (ORPHA:70472, very frequent)
- MECR (mitochondrial trans-2-enoyl-CoA reductase): MEPAN syndrome (ORPHA:508093, occasional)
- MGME1 (mitochondrial genome maintenance exonuclease 1): mitochondrial DNA depletion syndrome 11 (OMIM:615084, 2/4)
- MIEF2 (mitochondrial elongation factor 2): combined oxidative phosphorylation deficiency 49 (OMIM:619024, 1/1)
- MPV17 (mitochondrial inner membrane protein MPV17): mitochondrial DNA depletion syndrome 6 (hepatocerebral type) (OMIM:256810, 6/8)
- MRM2 (mitochondrial rRNA methyltransferase 2): mitochondrial DNA depletion syndrome 17 (OMIM:618567, 1/1)
- MRPL12 (mitochondrial ribosomal protein L12): combined oxidative phosphorylation deficiency 45 (OMIM:618951, 1/1)
- MRPL39 (mitochondrial ribosomal protein L39): combined oxidative phosphorylation deficiency 59 (OMIM:620646, 2/2)
- MRPS14 (mitochondrial ribosomal protein S14): combined oxidative phosphorylation deficiency 38 (OMIM:618378, 1/1)
- MRPS16 (mitochondrial ribosomal protein S16): combined oxidative phosphorylation defect type 2 (OMIM:610498, 1/1)
- MRPS22 (mitochondrial ribosomal protein S22): hypotonia with lactic acidemia and hyperammonemia (OMIM:611719, 1/1)
- MRPS23 (mitochondrial ribosomal protein S23): combined oxidative phosphorylation deficiency 46 (OMIM:618952, 1/1)
- MRPS25 (mitochondrial ribosomal protein S25): combined oxidative phosphorylation deficiency 50 (OMIM:619025, 1/1)
- MTFMT (mitochondrial methionyl-tRNA formyltransferase): combined oxidative phosphorylation defect type 15 (OMIM:614947, 3/3)
- MTO1 (mitochondrial tRNA translation optimization 1): Mitochondrial hypertrophic cardiomyopathy with lactic acidosis due to MTO1 deficiency (ORPHA:314637, very frequent)
- MTRFR (mitochondrial translation release factor in rescue): combined oxidative phosphorylation defect type 7 (OMIM:613559)
- NARS2 (asparaginyl-tRNA synthetase 2, mitochondrial): combined oxidative phosphorylation defect type 24 (OMIM:616239, 2/2)
- NSUN3 (NOP2/Sun RNA methyltransferase 3): combined oxidative phosphorylation deficiency 48 (OMIM:619012, 1/1)
- OPA1 (OPA1 mitochondrial dynamin like GTPase): mitochondrial DNA depletion syndrome 14B (cardioencephalomyopathic type) (OMIM:616896, 2/2)
- PET100 (PET100 cytochrome c oxidase chaperone): mitochondrial complex IV deficiency, nuclear type 12 (OMIM:619055, 10/10)
- PET117 (PET117 cytochrome c oxidase chaperone): mitochondrial complex IV deficiency, nuclear type 19 (OMIM:619063, 2/2)
- POLG (DNA polymerase gamma, catalytic subunit): mitochondrial DNA depletion syndrome 4b (OMIM:613662, 2/2)
- PUS1 (pseudouridine synthase 1): myopathy, lactic acidosis, and sideroblastic anemia 1 (OMIM:600462, 2/2)
- QRSL1 (glutaminyl-tRNA amidotransferase subunit QRSL1): combined oxidative phosphorylation deficiency 40 (OMIM:618835, 6/7)
- RARS2 (arginyl-tRNA synthetase 2, mitochondrial): pontocerebellar hypoplasia type 6 (OMIM:611523, 2/3)
- RRM2B (ribonucleotide reductase regulatory TP53 inducible subunit M2B): mitochondrial DNA depletion syndrome 8a (OMIM:612075, 1/7)
- SCO2 (synthesis of cytochrome C oxidase 2): cardioencephalomyopathy, fatal infantile, due to cytochrome c oxidase deficiency 1 (OMIM:604377)
- SLC25A26 (solute carrier family 25 member 26): combined oxidative phosphorylation deficiency 28 (OMIM:616794)
- SLC25A4 (solute carrier family 25 member 4): mitochondrial DNA depletion syndrome 12A (cardiomyopathic type), autosomal dominant (OMIM:617184, 5/5); mitochondrial DNA depletion syndrome 12B (cardiomyopathic type), autosomal recessive (OMIM:615418, 1/1)
- SLC39A8 (solute carrier family 39 member 8): SLC39A8-CDG (ORPHA:468699, occasional)
- SUCLG1 (succinate-CoA ligase GDP/ADP-forming subunit alpha): mitochondrial DNA depletion syndrome 9 (OMIM:245400); Fatal infantile lactic acidosis with methylmalonic aciduria (ORPHA:17, frequent)
- TAMM41 (TAM41 mitochondrial translocator assembly and maintenance homolog): combined oxidative phosphorylation deficiency 56 (OMIM:620139, 2/2)
- TEFM (transcription elongation factor, mitochondrial): combined oxidative phosphorylation deficiency 58 (OMIM:620451, 2/2)
- TIMM22 (translocase of inner mitochondrial membrane 22): combined oxidative phosphorylation deficiency 43 (OMIM:618851, 1/1)
- TK2 (thymidine kinase 2): mitochondrial DNA depletion syndrome, myopathic form (OMIM:609560)
- TRIT1 (tRNA isopentenyltransferase 1): combined oxidative phosphorylation deficiency 35 (OMIM:617873, 1/1)
- TRMT10C (tRNA methyltransferase 10C, mitochondrial RNase P subunit): combined oxidative phosphorylation defect type 30 (OMIM:616974, 2/2)
- TRMT5 (tRNA methyltransferase 5): combined oxidative phosphorylation defect type 26 (OMIM:616539, 1/2)
- TSFM (Ts translation elongation factor, mitochondrial): fatal mitochondrial disease due to combined oxidative phosphorylation defect type 3 (OMIM:610505, 2/2)
- UQCC2 (ubiquinol-cytochrome c reductase complex assembly factor 2): mitochondrial complex III deficiency nuclear type 7 (OMIM:615824, 1/1)
- VARS2 (valyl-tRNA synthetase 2, mitochondrial): combined oxidative phosphorylation defect type 20 (OMIM:615917, 1/1)
- YARS2 (tyrosyl-tRNA synthetase 2): myopathy, lactic acidosis, and sideroblastic anemia 2 (OMIM:613561, 3/3)
